Gene list: Human parechovirus 4 VP1
Species: Homo sapiens
Database: Enrichr library Virus-Host PPI P-HIPSTer 2020
Set type: human proteins that interact, or are predicted to interact, with a virus or viral protein
Resource: http://phipster.org/

Genes (12):
- ATM (ATM serine/threonine kinase)
- BRCA1 (BRCA1 DNA repair associated)
- FN1 (fibronectin 1)
- GRB2 (growth factor receptor bound protein 2)
- HSPA5 (heat shock protein family A (Hsp70) member 5)
- ITGA4 (integrin subunit alpha 4)
- NPM1 (nucleophosmin 1)
- PFAS (phosphoribosylformylglycinamidine synthase)
- SRC (SRC proto-oncogene, non-receptor tyrosine kinase)
- STAT1 (signal transducer and activator of transcription 1)
- STAT3 (signal transducer and activator of transcription 3)
- SUMO2 (small ubiquitin like modifier 2)
